# T4_t5a, b, Brain

Organism: Drosophila melanogaster
Source: singleCellBase
Tissue: Brain

Markers, PMID 32238425 (1):
Dscam3

Papers: A combinatorial code of transcription factors specifies subtypes of visual motion-sensing neurons in Drosophila
